microRNA set: quinolinate metabolic process
Species: Mus musculus
Database: miEAA, miRPathDB GO Biological process mature

microRNAs (1):
mmu-miR-16-5p
